Gene set: GOBP_CILIUM_ORGANIZATION
Species: Homo sapiens
Database: MSigDB 2026.2.Hs, GO biological process
Description: cilium organization
Exact source: GO:0044782

Members (433):
ABCC4 ABLIM1 ABLIM3 ACTR2 ACTR3 ADAMTS16 ADAMTS20 ADAMTS9 AHI1 AKT1 ALPK1 ARF4 ARHGAP35 ARL13A ARL13B ARL3 ARL6 ARMC12 ARMC2 ARMC9 ARRB1 ASAP1 ATAT1 ATG3 ATG5
ATP6V0D1 ATP6V1D ATXN10 AURKA AVIL B9D1 B9D2 BBIP1 BBOF1 BBS1 BBS10 BBS2 BBS4 BBS5 BBS7 BBS9 C2CD3 CATIP CC2D2A CC2D2B CCDC13 CCDC146 CCDC15 CCDC181 CCDC28B
CCDC32 CCDC38 CCDC39 CCDC40 CCDC57 CCDC63 CCDC66 CCDC88A CCNO CCP110 CDC14A CDC14B CDC14C CDK10 CDKL1 CDKL5 CELSR2 CEP120 CEP126 CEP128 CEP131 CEP135 CEP162 CEP164 CEP19
CEP20 CEP250 CEP290 CEP41 CEP70 CEP78 CEP83 CEP89 CEP97 CFAP100 CFAP126 CFAP157 CFAP161 CFAP184 CFAP20 CFAP206 CFAP221 CFAP263 CFAP298 CFAP43 CFAP44 CFAP46 CFAP47 CFAP53 CFAP54
CFAP58 CFAP61 CFAP65 CFAP69 CFAP70 CFAP73 CFAP74 CFAP91 CFAP97D1 CIBAR1 CIBAR2 CILK1 CIMAP3 CLXN CNTROB CPAP CPLANE1 CPLANE2 CROCC CSNK1D CUL1 CUL3 CYLD DAW1 DCDC2
DCTN1 DCX DISC1 DMD DNAAF1 DNAAF10 DNAAF11 DNAAF19 DNAAF2 DNAAF3 DNAAF4 DNAAF5 DNAAF6 DNAAF8 DNAH1 DNAH12 DNAH17 DNAH2 DNAH3 DNAH5 DNAH7 DNAH8 DNAI1 DNAI2 DNAI3
DNAI4 DNAJB13 DNAL1 DNALI1 DNHD1 DNMBP DRC1 DRC2 DRC4 DRC7 DRC9 DUSP23 DYNC2H1 DYNC2I1 DYNC2I2 DYNC2LI1 DYNLL1 DYNLL2 DYNLRB1 DYNLRB2 DYNLT1 DYNLT2B DYNLT3 DZIP1 DZIP1L
E2F4 EHD1 EHD2 EHD3 EHD4 ELMOD1 ELMOD3 ENKD1 ENTR1 ERICH3 EVI5L EXOC4 FAM149B1 FAM161A FAM161B FBF1 FBXW5 FBXW8 FHDC1 FLNA FNBP1L FOXJ1 FSIP2 FUZ GALNT11
GBF1 GDI2 GK2 GORAB GPR45 GRK2 GSK3B GSN HAP1 HDAC6 HOATZ HTT HYDIN HYLS1 IFT122 IFT140 IFT172 IFT20 IFT22 IFT25 IFT27 IFT38 IFT43 IFT46 IFT52
IFT54 IFT56 IFT57 IFT70A IFT70B IFT74 IFT80 IFT81 IFT88 INTU IQCB1 IQUB JHY KATNIP KCNF1 KCNJ10 KCNQ1 KCTD10 KCTD17 KIAA0586 KIAA0753 KIF19 KIF24 KIF27 KIF2A
KIF2B KIF2C KIF3A KIF3B KIF3C KIFAP3 KLC3 LCA5 LCA5L LIMA1 LIMK2 LPAR1 LRGUK LRRC23 LRRC45 LRRC46 LRRK2 LUZP1 MACIR MAK MAP4 MAPK15 MARCHF7 MARK4 MCIDAS
MCRS1 MEIG1 MICALL1 MKKS MKS1 MNS1 MPHOSPH9 MYCBPAP NDUFAF2 NEDD9 NEK1 NHERF1 NME7 NME8 NOTCH1 NPHP1 NPHP3 NSUN7 NUDCD3 OCRL ODAD1 ODAD2 ODAD3 ODAD4 ODF2
ODF2L OFD1 PARVA PCM1 PCNT PFN4 PIBF1 PIERCE1 PIERCE2 PKD2 PLA2G3 PLK4 POC1A POC1B PPP1R35 PRICKLE1 PTPDC1 PTPN23 RAB10 RAB11A RAB11B RAB11FIP3 RAB17 RAB23 RAB29
RAB34 RAB3IP RAB8A RABEP2 RABL2A RABL2B RABL3 RBX1 RFX2 RFX3 RILP RILPL1 RILPL2 ROPN1 ROPN1B RP1 RP1L1 RP2 RPGR RPGRIP1 RPGRIP1L RRP7A RSPH1 RSPH4A RSPH6A
RSPH9 RTTN SAXO1 SCLT1 SDCCAG8 SEPTIN2 SEPTIN7 SEPTIN9 SKP1 SNAP29 SNX10 SPACA9 SPAG1 SPAG16 SPAG17 SPATA6 SPEF1 SPEF2 SSX2IP STK36 SYNE1 SYNE2 TAPT1 TBC1D21 TBC1D30
TBC1D31 TBC1D32 TBC1D7 TCHP TCTN1 TCTN2 TCTN3 TEKT1 TEKT2 TEKT3 TEKT4 TEKT5 TESK1 TMEM107 TMEM138 TMEM17 TMEM216 TMEM231 TMEM237 TMEM67 TMEM80 TOGARAM1 TPGS1 TRAPPC14 TRIM32
TSGA10IP TTBK2 TTC12 TTC17 TTC21A TTC21B TTC29 TTC39C TTC8 TTLL1 TTLL3 TTLL5 TTLL8 TUB TULP3 TXNDC15 TZMP1 UBXN10 UNC119B USP9X VANGL2 VDAC3 WDPCP WDR11 WDR19
WDR35 WDR44 WDR90 WRAP73 YAP1 YIF1B ZMYND10 ZMYND12
